Noonan syndrome 1
Mus musculus, Rat Genome Database disease ontology annotations

A Noonan syndrome that has material basis in the PTPN11 gene on chromosome 12q24.

Identifier: DOID:0060578
Synonyms: Noonan syndrome type 1; NS1
Parent terms: is a autosomal dominant disease; is a Noonan syndrome
Evidence codes: IAGP association of genotype and phenotype; ISO sequence orthology

Genes annotated directly (16):
- Braf (B-Raf proto-oncogene, serine/threonine kinase): ISO from ClinVar PMID:11313766
- Gjb2 (gap junction protein, beta 2): ISO from ClinVar PMID:30311386
- Kras (Kras proto-oncogene, GTPase): ISO from ClinVar PMID:16474404
- Lztr1 (leucine-zipper-like transcriptional regulator, 1): ISO from ClinVar PMID:20859559
- Map2k1 (mitogen-activated protein kinase kinase 1): ISO from ClinVar PMID:25741868
- Map2k2 (mitogen-activated protein kinase kinase 2): ISO from ClinVar PMID:17366577
- Nod2 (nucleotide-binding oligomerization domain containing 2): ISO from ClinVar PMID:25741868
- Nras (Nras proto-oncogene, GTPase): ISO from ClinVar PMID:17671181
- Ptpn11 (protein tyrosine phosphatase, non-receptor type 11): IAGP from MouseDO; ISO from OMIM; ISO from ClinVar PMID:000037664; 1 more
- Pts (6-pyruvoyl-tetrahydropterin synthase): ISO from ClinVar PMID:20059486
- Raf1 (Raf1 proto-oncogene, serine/threonine kinase): ISO from ClinVar PMID:17603482
- Rala (Ras like proto-oncogene A): ISO from ClinVar PMID:25741868
- Rasa2 (RAS p21 protein activator 2): ISO from ClinVar
- Rit1 (Ras-like without CAAX 1): ISO from ClinVar PMID:23791108
- Sos1 (SOS Ras/Rac guanine nucleotide exchange factor 1): ISO from ClinVar PMID:17143282
- Sos2 (SOS Ras/Rho guanine nucleotide exchange factor 2): ISO from ClinVar PMID:25741868
